AZIN1 (Homo sapiens): relations recorded in curated interaction databases

AZIN1 interacts with ABCC2 (IntAct/BioGRID) [PMID 21988832]; ADSS1 (IntAct/BioGRID) [PMID 21988832]; BMAL1 (IntAct/BioGRID) [PMID 32296183]; CDKN2A (IntAct/BioGRID) [PMID 27229929]; E2F1 (BIND) [PMID 12808131]; ELAVL1 (BioGRID) [PMID 19322201]; FANCA (BioGRID) [PMID 14499622]; FANCC (BioGRID) [PMID 14499622]; GSK3B (BioGRID) [PMID 17601533]; HNRNPH1 (BioGRID) [PMID 26760575]; KHDRBS1 (IntAct/BioGRID) [PMID 21988832]; KIF5B (IntAct/BioGRID) [PMID 26186194, 28514442, 33961781]; KIF5C (IntAct/BioGRID) [PMID 26186194, 28514442]; KLC1 (IntAct/BioGRID) [PMID 26186194, 28514442, 33961781]; KLC2 (IntAct/BioGRID) [PMID 26186194, 28514442, 33961781]; KLC4 (IntAct/BioGRID) [PMID 26186194, 28514442, 33961781]; MAX (BIND) [PMID 12808131]; MSRB3 (BioGRID) [PMID 26186194]; MYC (BIND) [PMID 12808131]; OAZ1 (IntAct/BioGRID) [PMID 18062773, 26186194, 26496610, 28514442, 33961781]; OAZ2 (IntAct/BioGRID) [PMID 17353931, 26186194, 28514442, 33961781]; OAZ3 (IntAct/BioGRID) [PMID 18062773, 25416956, 28514442, 31515488, 32296183, 33961781]; TAF1 (BIND) [PMID 12808131]; TDP2 (IntAct/BioGRID) [PMID 26186194, 28514442, 33961781].